tRNA wobble cytosine modification (GO:0002101)
Homo sapiens, miEAA, GO Annotations indirect mature

microRNAs (7):
hsa-miR-1972, hsa-miR-378a-5p, hsa-miR-4650-5p, hsa-miR-4743-5p, hsa-miR-5587-5p, hsa-miR-6801-5p, hsa-miR-98-5p
